Organism: Rattus norvegicus
Source: Gene Ontology annotations
Aspect: molecular function
Evidence codes: IBA biological aspect of ancestor; IDA direct assay; IEA electronic annotation; IMP mutant phenotype; ISO sequence orthology

Genes annotated directly (5):
- Sstr1: enables, IMP PMID:1400442; IEA; IBA; ISO
- Sstr2: enables, IDA PMID:1374909; IEA; IBA; ISO
- Sstr5: enables, IDA PMID:1362243; IEA; IBA
- Sstr3: enables, IEA
- Sstr4: enables, IDA PMID:1362243; IEA; IBA

GO term: somatostatin receptor activity
Combining with somatostatin to initiate a change in cell activity. Somatostatin is a peptide hormone that regulates the endocrine system by signaling via G protein-coupled somatostatin receptors. Somatostatin has two active forms produced by proteolytic cleavage: a 14 amino acid peptide (SST-14) and a 28 amino acid peptide (SST-28).
Identifier: GO:0004994
Synonyms: GHIH receptor activity; growth hormone-inhibiting hormone receptor activity; somatotrophin release inhibiting factor receptor activity; SRIF receptor activity; SST receptor activity
Parent terms: is a neuropeptide receptor activity
